spermatogenic failure 47
Danio rerio, Alliance of Genome Resources disease annotations

A spermatogenic failure characterized by asthenoteratospermia,reduced sperm concentrations, and immotile spermatozoa with short or absent flagella as well as centriolar abnormalities that has material basis in homozygous or compound heterozygous mutation in the DZIP1 gene on chromosome 13q32.1.

Identifier: DOID:0112175
Synonyms: SPGF47
Parent terms: is a autosomal recessive disease; is a spermatogenic failure
Evidence codes: IEA electronic annotation

Associated genes (1):
- dzip1 (DAZ interacting zinc finger protein 1): implicated via orthology, IEA based on DZIP1 (Hsa), Dzip1 (Mmu)
